ZNF675 (Homo sapiens): relations recorded in MSigDB transcription factor motif sets

ZNF675 has its expression controlled by HMGA1; STAT6.